Phenotype: Aplasia of the distal phalanx of the hallux
Species: Homo sapiens
Database: Human Phenotype Ontology gene annotations
Identifier: HP:0010102
Synonyms: Absent outermost bone of big toe
Parent terms: is a Aplasia/Hypoplasia of the distal phalanx of the hallux; is a Aplasia of the phalanges of the hallux; is a Aplasia of the distal phalanges of the toes

Genes with this phenotype in their diseases (2):
- FIG4 (FIG4 phosphoinositide 5-phosphatase): Yunis-Varon syndrome (ORPHA:3472, very frequent)
- VAC14 (VAC14 component of PIKFYVE complex): Yunis-Varon syndrome (ORPHA:3472, very frequent)
